GO term: negative regulation of intrinsic apoptotic signaling pathway in response to DNA damage by p53 class mediator
Species: Sus scrofa
Database: Gene Ontology annotations
Description: Any process that stops, prevents or reduces the frequency, rate or extent of intrinsic apoptotic signaling pathway in response to DNA damage by p53 class mediator.
Identifier: GO:1902166
Synonyms: down regulation of intrinsic apoptotic signaling pathway in response to DNA damage by p53 class mediator; down-regulation of intrinsic apoptotic signaling pathway in response to DNA damage by p53 class mediator; downregulation of intrinsic apoptotic signaling pathway in response to DNA damage by p53 class mediator
Parent terms: is a regulation of intrinsic apoptotic signaling pathway in response to DNA damage by p53 class mediator; is a negative regulation of intrinsic apoptotic signaling pathway in response to DNA damage; is a negative regulation of intrinsic apoptotic signaling pathway by p53 class mediator
Regulates: negatively regulates intrinsic apoptotic signaling pathway in response to DNA damage by p53 class mediator
Aspect: biological process
Evidence codes: IBA biological aspect of ancestor; IEA electronic annotation

Genes annotated directly (2):
- BCL2L12 (BCL2 like 12): involved in, IBA
- CD74 (CD74 molecule): involved in, IBA; IEA

Genes annotated directly: involved in, IEA (5):
ATAD5, CD44, KDM1A, MARCHF7, MIF
